# PMC5549907-pone.0182866.s003.xlsx-Up-regulated Unknown IRGs-Table S3 Up-regulated Unknown IRGs In Wild-Type PaKiT03 Cells After IFN-α3 Treatment

Organism: Homo sapiens
Source: Enrichr library Rummagene signatures
Set type: gene sets mined from supplementary tables of open-access papers
Resource: https://rummagene.com/

Labelled up (111):
B3GNT9, SYTL3, GPIHBP1, PRICKLE4, CYP2C9, IQUB, APAF1, KHNYN, PLEKHM3, RGMB, GLI2, STARD8, EFR3A, SLC13A3, RASSF5, ZNF367, SIX1, PLEKHA7, IL12A, CCDC121, FOXS1, ECPAS, ZFP41, TRRAP, TM2D2,
STYX, ZCWPW2, RAB19, RFFL, AFAP1L2, TBPL1, BPI, CHCHD7, SLFN14, SMAGP, LRRC66, MST1R, ZFP36L1, TCAF2C, SMAP2, DGKI, ARHGAP20, CYP2C18, SELENOK, TEX264, IFI27, PARP16, SPATA13, RNASEL, MPZ,
DCLK3, JAZF1, COL28A1, SPATC1, USF1, GPBAR1, TCEANC2, PRKCD, LCAT, PCDHGA1, RBM38, CCNQ, EIF4E1B, CYP2C19, ZNHIT6, FIBIN, TMEM50A, PPP4R4, RAB39A, ZBTB42, PLAG1, VRK3, CARD19, CDHR5, SIRT1,
LRP10, NFAM1, SNRK, ADORA2A, CYB561A3, TPMT, IFI27L1, SLC24A1, COQ8B, UBE2J1, LYPD6B, TMPRSS2, IL17RC, PWWP2A, ENTPD4, CDH1, INPP5K, KANK4, CBLN3, PCSK7, PLXNA3, RBM20, PLSCR3, KSR1, SLC25A30,
NOSIP, SPTBN5, IFI27L2, PRRG2, PITX2, TOX3, CDHR2, BHLHE41, TAF4B, HAVCR1, TCAF2

Study: PMC5549907
